Organism: Xenopus tropicalis
Source: Alliance of Genome Resources disease annotations
Further genes annotated only to more specific terms: 6012
Evidence codes: IEA electronic annotation

Associated genes (81):
- reln (reelin): implicated via orthology, IEA based on RELN (Hsa)
- nras (neuroblastoma RAS viral (v-ras) oncogene homolog): implicated via orthology, IEA based on NRAS (Hsa)
- cnr2 (cannabinoid receptor 2): implicated via orthology, IEA based on Cnr2 (Rno)
- tac1 (tachykinin precursor 1): implicated via orthology, IEA based on Tac1 (Rno)
- zeb2 (zinc finger E-box binding homeobox 2): implicated via orthology, IEA based on Zeb2 (Rno)
- comt.2 (catechol-O-methyltransferase gene 2): implicated via orthology, IEA based on Comt (Rno); IEA based on COMT (Hsa)
- cnr1 (cannabinoid receptor 1 (brain)): implicated via orthology, IEA based on Cnr1 (Rno)
- htr2c (5-hydroxytryptamine (serotonin) receptor 2C, G protein-coupled): implicated via orthology, IEA based on Htr2c (Rno)
- oprd1 (opioid receptor delta 1): implicated via orthology, IEA based on Oprd1 (Rno)
- gbe1 (glucan (1,4-alpha-), branching enzyme 1): implicated via orthology, IEA based on GBE1 (Hsa)
- stat1 (signal transducer and activator of transcription 1): implicated via orthology, IEA based on Stat1 (Rno)
- mre11 (MRE11 homolog, double strand break repair nuclease): implicated via orthology, IEA based on MRE11 (Hsa)
- prkg1 (protein kinase cGMP-dependent 1): marker via orthology, IEA based on Prkg1 (Rno)
- casp1 (caspase 1): implicated via orthology, IEA based on Casp1 (Rno)
- bdnf (brain-derived neurotrophic factor): marker via orthology, IEA based on Bdnf (Rno)
- skor1 (SKI family transcriptional corepressor 1): implicated via orthology, IEA based on fuss (Dme)
- prps1 (phosphoribosyl pyrophosphate synthetase 1): implicated via orthology, IEA based on PRPS1 (Hsa)
- trpv1 (transient receptor potential cation channel, subfamily V, member 1): implicated via orthology, IEA based on Trpv1 (Rno)
- LOC116411693 (tachykinin-like peptide): implicated via orthology, IEA based on Tac1 (Rno)
- nefh (neurofilament heavy chain): marker via orthology, IEA based on Nefh (Rno)
- tnfrsf1a (TNF receptor superfamily member 1A): marker via orthology, IEA based on Tnfrsf1a (Rno)
- LOC100485927 (toll-like receptor 2 type-2): implicated via orthology, IEA based on Tlr2 (Rno)
- pparg (peroxisome proliferator activated receptor gamma): implicated via orthology, IEA based on Pparg (Rno)
- ptgs2 (prostaglandin-endoperoxide synthase 2): implicated via orthology, IEA based on Ptgs2 (Rno); IEA based on PTGS2 (Hsa)
- atp1a2 (ATPase, Na+/K+ transporting, alpha 2 polypeptide): implicated via orthology, IEA based on Atpα (Dme)
- rxra (retinoid X receptor alpha): marker via orthology, IEA based on Rxra (Rno)
- kif1b (kinesin family member 1B): implicated via orthology, IEA based on unc-104 (Dme)
- il6st (interleukin 6 cytokine family signal transducer): implicated via orthology, IEA based on IL6ST (Hsa)
- stk4 (serine/threonine kinase 4): implicated via orthology, IEA based on SPS1 (Sce)
- tacr3 (tachykinin receptor 3): implicated via orthology, IEA based on Tacr3 (Rno)
- ccm2 (CCM2 scaffold protein): implicated via orthology, IEA based on CCM2 (Hsa)
- kif1a (kinesin family member 1A): implicated via orthology, IEA based on unc-104 (Dme)
- ppp1r9a (protein phosphatase 1 regulatory subunit 9A): implicated via orthology, IEA based on Ppp1r9a (Rno)
- ccr2 (chemokine (C-C motif) receptor 2): implicated via orthology, IEA based on Ccr2 (Rno)
- htr1b (5-hydroxytryptamine (serotonin) receptor 1B, G protein-coupled): implicated via orthology, IEA based on Htr1b (Rno)
- aldh18a1 (aldehyde dehydrogenase 18 family member A1): implicated via orthology, IEA based on ALDH18A1 (Hsa)
- col4a1 (collagen, type IV, alpha 1): implicated via orthology, IEA based on COL4A1 (Hsa)
- il18 (interleukin 18 gene 1): implicated via orthology, IEA based on Il18 (Rno)
- nos3 (nitric oxide synthase 3): implicated via orthology, IEA based on Nos3 (Rno)
- pafah1b1 (platelet activating factor acetylhydrolase 1b regulatory subunit 1): implicated via orthology, IEA based on PAFAH1B1 (Hsa)
- pomc (proopiomelanocortin): implicated via orthology, IEA based on Pomc (Rno)
- cacnb2 (calcium channel, voltage-dependent, beta 2 subunit): marker via orthology, IEA based on Cacnb2 (Rno)
- stk25 (serine/threonine kinase 25): implicated via orthology, IEA based on SPS1 (Sce)
- ccl5 (chemokine (C-C motif) ligand 5): implicated via orthology, IEA based on Ccl5 (Rno)
- ngfr (nerve growth factor receptor): implicated via orthology, IEA based on Ngfr (Rno)
- comt (catechol-O-methyltransferase): implicated via orthology, IEA based on Comt (Rno); IEA based on COMT (Hsa)
- cacnb3 (calcium channel, voltage-dependent, beta 3 subunit): marker via orthology, IEA based on Cacnb3 (Rno)
- trpa1 (transient receptor potential cation channel, subfamily A, member 1): implicated via orthology, IEA based on Trpa1 (Rno)
- ngf (nerve growth factor): implicated via orthology, IEA based on NGF (Hsa), Ngf (Rno)
- stk24 (serine/threonine kinase 24): implicated via orthology, IEA based on SPS1 (Sce)
- postn (periostin, osteoblast specific factor): marker via orthology, IEA based on Postn (Rno)
- grin2b (glutamate receptor, ionotropic, N-methyl D-aspartate 2B): marker via orthology, IEA based on Grin2b (Rno)
- tjp1 (tight junction protein 1): marker via orthology, IEA based on Tjp1 (Rno)
- slc4a10 (solute carrier family 4, sodium bicarbonate transporter, member 10): implicated via orthology, IEA based on SLC4A10 (Hsa)
- tacr1 (tachykinin receptor 1): implicated via orthology, IEA based on Tacr1 (Rno)
- stk26 (serine/threonine kinase 26): implicated via orthology, IEA based on SPS1 (Sce)
- alox5 (arachidonate 5-lipoxygenase): implicated via orthology, IEA based on Alox5 (Rno)
- cck (cholecystokinin): implicated via orthology, IEA based on Cck (Rno)
- cckbr (CCKBR cholecystokinin B receptor): implicated via orthology, IEA based on Cckbr (Rno)
- pygm (phosphorylase, glycogen, muscle): marker via orthology, IEA based on Pygm (Rno)
- ptprz1 (protein tyrosine phosphatase, receptor type Z1): marker via orthology, IEA based on Ptprz1 (Rno)
- aif1l (allograft inflammatory factor 1-like): marker via orthology, IEA based on Aif1 (Rno)
- cxcl12 (C-X-C motif chemokine ligand 12): implicated via orthology, IEA based on Cxcl12 (Rno)
- ptgs1 (prostaglandin-endoperoxide synthase 1): implicated via orthology, IEA based on Ptgs1 (Rno)
- atp1a3 (ATPase, Na+/K+ transporting, alpha 3 polypeptide): implicated via orthology, IEA based on Atpα (Dme)
- oxt (oxytocin/neurophysin I prepropeptide): implicated via orthology, IEA based on Oxt (Rno)
- kdm5c (lysine demethylase 5C): implicated via orthology, IEA based on KDM5C (Hsa)
- LOC100496716 (interleukin-18): implicated via orthology, IEA based on Il18 (Rno)
- wbp4 (WW domain binding protein 4): implicated via orthology, IEA based on WBP4 (Hsa)
- tlr2 (toll like receptor 2): implicated via orthology, IEA based on Tlr2 (Rno)
- atp1a1 (ATPase Na+/K+ transporting subunit alpha 1): implicated via orthology, IEA based on Atpα (Dme)
- clcn7 (chloride channel, voltage-sensitive 7): marker via orthology, IEA based on Clcn7 (Rno)
- atp12al (ATPase, H+/k+ transporting, nongastric, alpha polypeptide like): implicated via orthology, IEA based on Atpα (Dme)
- skor2 (SKI family transcriptional corepressor 2): implicated via orthology, IEA based on fuss (Dme)
- ppp1r12a (protein phosphatase 1 regulatory subunit 12A): implicated via orthology, IEA based on PPP1R12A (Hsa)
- atp4a (ATPase H+/K+ transporting subunit alpha): implicated via orthology, IEA based on Atpα (Dme)
- atg7 (autophagy related 7): implicated via orthology, IEA based on ATG7 (Sce)
- LOC100135405 (uncharacterized LOC100135405): implicated via orthology, IEA based on Comt (Rno); IEA based on COMT (Hsa)
- gla (galactosidase alpha): implicated via orthology, IEA based on Gla (Rno)
- ace (angiotensin I converting enzyme): implicated via orthology, IEA based on Ace (Rno)
- oprm1 (opioid receptor, mu 1): implicated via orthology, IEA based on Oprm1 (Rno)

Disease: nervous system disease
A disease of anatomical entity that is located in the central nervous system or located in the peripheral nervous system.
Identifier: DOID:863
Synonyms: nervous system diseases; nervous system disorder; nervous system disorders; neurological disorder; neurological disorders; neurologic disorder
Parent terms: is a disease of anatomical entity
Child terms with annotated genes: sensory system disease (2911); alpha-methylacyl-CoA racemase deficiency (1); Norrie disease (2); intestinal pseudo-obstruction (14); neurodegenerative disease (2063); congenital nervous system abnormality (271); central nervous system disease (4719); toxic encephalopathy (105); autoimmune disease of the nervous system (246); peripheral nervous system disease (1579); herpes zoster (3); Neurocutaneous Syndromes (59); Neurologic Manifestations (3994); Chronobiology Disorders (11); Nervous System Trauma (69); Nervous System Malformations (425); Nervous System Neoplasms (492)
